Transcription factor: NEUROG1 (neurogenin 1)
Species: Homo sapiens
Database: ChEA3 tissue library, prostate
Content: genes co-expressed with the factor in samples of this tissue

Co-expressed genes (300):
CRB3P1, KCNB2, APOBEC1, TUBB2B, SH2D6, GUCA1A, IRAG2, HEPACAM2, RGS13, RGS21, HMX3, TRPM5, CORO2B, SPIB, POU2AF2, BMX, MATK, LIN28B, ALKAL1, GNG13, GNAT3, HMX2, KCNJ4, DRD5P1, IGHV5-78,
CNPY1, CH17-13I23.2, AVIL, POU2F3, DRD5, DRD5P2, RP11-330H6.5, CNR1, DGKI, PSD2, TLX3, OLIG1, NKAIN1P1, HTR3E, MYBPC2, PRSS29P, NOXO1, PIK3R5, MRPS35P3, RP11-529A4.12, CPB1, DAZ2, HLA-DPB2, CHAT, RCOR2,
CNTN6, OPCML, RP11-118B18.3, UBE2QL1, AVPR2, IGHVII-60-1, BNIP5, DPYSL5, ATP2A3, HCK, OLIG2, IL17RB, RP11-481A20.8, LZTS1, USP41P, DMRTB1, ALOX5, MFNG, SCN3A, RP11-313C15.2, RBM38, COL9A3, GFI1B, TTYH1, MIR9-1HG,
HOXC5, FADS2B, CCL25, KCNH3, RP11-546B8.6, DPYSL3, RP11-616M22.10, TSPAN12, PDE2A, ARHGEF19, TMEM108, IGLV7-35, USH1C, PLA2G4A, ST6GALNAC5, RP11-616M22.9, TAMALIN, PDCL2, RSPO4, OGDHL, NCF4, KCNIP4, CENPV, BIK, GS1-388B5.8,
OVOL3, HOXC11, ISM2, MYCN, KLHDC7A, H1-9P, HOXC10, RP11-358N4.3, ARHGAP4, NMU, RP11-586D5.3, GRIK2, IGKV3D-7, TUBA1A, ZNF804A, SOX2, CRIP1P4, UNC93B8, RP11-448K10.1, PLCB2, RAB33A, DAZ1, RPL34P17, RP11-540B6.2, CCNP,
RBFOX1, IGHVII-40-1, UCP2, TAAR4P, RP11-331N16.1, RP11-82O2.2, RP11-464I4.1, IGKV2D-18, LL22NC03-84E4.8, AC010518.3, HOXA2, ARNT2, NRTN, NDUFS5P2, IGHVII-53-1, USP9YP5, RP11-173M1.3, TAS1R3, CRYBB1, IGHV8-51-1, RP11-51L5.1, PRAMEF35P, OR8K2P, RP11-468N14.12, AKR1B1P8,
IGKV2D-14, MTND2P3, RP11-345F18.1, ALPK3, CALHM1, PRSS58, AC016727.3, CTC-360J11.6, SMTNL2, IGLJ6, OR5BN2P, RP11-285A15.1, NPAP1P7, RP11-392E22.3, SERPINA7P1, RP11-521F1.1, IGKV1D-43, RP11-14J7.1, H2AC3P, RP11-489M13.2, POM121L12, RP11-101E5.2, SPSB4, DNAI2, RP5-1014O16.1,
UBTFL1, FAM166AP9, RP11-31A23.1, RP13-324D24.1, TSPY21P, IGKV2D-19, RP11-153F5.2, AC107399.1, VENTXP2, CDY8P, IGLV3-7, RP11-434J24.3, RP11-44I10.5, RP11-2P2.1, MRPL57P6, RP11-23B5.2, KRT18P53, NEK4P3, AC018880.2, RP5-1012F16.2, OLIG3, HAP1, IGHVII-26-2, RP11-529O20.2, RP11-552E4.4,
RP11-790L1.3, TAGLN3, RP11-265D20.1, KRTAP19-9P, IGKV3D-34, RP11-474O21.2, SSX14P, LANCL3, HMGN3P1, ABCB9, REXO1L9P, RP11-321E2.5, OR4K13, RP11-467N20.6, TUBBP11, BSX, AL591704.9, RP1-269O5.3, RP11-566H16.1, GLRXP1, RFPL4AP7, WSCD1, RP1-232L24.5, OR1S1, RP11-29A2.1,
AC005178.1, RP11-101P17.14, TIMM8BP1, RP11-639F1.1, CYP3A54P, RP11-165D20.1, PGBD4P5, RP11-552E4.5, RP11-265D19.8, RP11-200A13.3, AC073091.2, AP001506.1, RP11-993B23.1, RP11-284H12.1, AE000659.41, BUB1P1, DLGAP5P1, HSPA2, RP11-822P1.1, RP11-960H2.1, RP11-154D9.1, NDUFB4P7, RP11-443C10.3, RP11-429G17.2, RP11-435I10.6,
RP11-561G1.3, TRIM60P3Y, GU182357.6, TMEM248P1, CST2P1, IGHVII-65-1, KRTAP19-4, RP6-43L17.1, RP11-536P16.4, RP11-432M8.20, GRPEL2P1, AB019438.66, RP11-408E5.8, VN1R70P, RP1-107N3.2, ADGRB2, AL133475.1, RP11-79C6.1, RP11-483E23.7, RP4-657M3.2, TRIM60P8Y, RP11-303G3.10, GU182353.5, RP11-643N23.1, GU182355.5,
AC005255.6, KB-288A10.19, CTD-3216D2.4, RP11-407A16.8, RP11-805L22.1, RPS21P8, RP4-655C5.7, RP11-782K4.1, RP11-159K7.1, RP11-802H3.1, RP11-485B17.12, AC137675.1, AC114755.2, CTA-415G2.2, RPL12P46, OR10AK1P, LLNLF-191E4.2, RPL36P1, RP11-113D6.9, MRPS5P3, NDUFA5P7, RP13-278H16.2, UBL5P1, RP11-428F18.2, CCND3P2
